Organism: Homo sapiens
Source: DSigDB
Evidence: kinase inhibitor profiling, Kinome Scan panel

Targets (101):
- TYK2 (tyrosine kinase 2): Kd 210.0 nM
- TNK2 (tyrosine kinase non receptor 2): Kd 760.0 nM
- IRAK3 (interleukin 1 receptor associated kinase 3): Kd 31.0 nM
- MERTK (MER proto-oncogene, tyrosine kinase): Kd 3.6 nM
- TIE1 (tyrosine kinase with immunoglobulin like and EGF like domains 1): Kd 110.0 nM
- SBK3 (SH3 domain binding kinase family member 3): Kd 240.0 nM
- CDK7 (cyclin dependent kinase 7): Kd 330.0 nM
- CDK11B (cyclin dependent kinase 11B): Kd 760.0 nM
- INSR (insulin receptor): Kd 340.0 nM
- CASK (calcium/calmodulin dependent serine protein kinase): Kd 140.0 nM
- EPHB6 (EPH receptor B6): Kd 6.0 nM
- MAP4K3 (mitogen-activated protein kinase kinase kinase kinase 3): Kd 75.0 nM
- ALK (ALK receptor tyrosine kinase): Kd 3.3 nM
- MAP3K13 (mitogen-activated protein kinase kinase kinase 13): Kd 230.0 nM
- TEK (TEK receptor tyrosine kinase): Kd 270.0 nM
- NTRK2 (neurotrophic receptor tyrosine kinase 2): Kd 37.0 nM
- NEK9 (NIMA related kinase 9): Kd 790.0 nM
- ABL2 (ABL proto-oncogene 2, non-receptor tyrosine kinase): Kd 460.0 nM
- FES (FES proto-oncogene, tyrosine kinase): Kd 450.0 nM
- KIT (KIT proto-oncogene, receptor tyrosine kinase): Kd 800.0 nM
- FLT3 (fms related receptor tyrosine kinase 3): Kd 730.0 nM; Kd 860.0 nM; Kd 210.0 nM; Kd 900.0 nM
- EPHA2 (EPH receptor A2): Kd 100.0 nM
- MAP3K19 (mitogen-activated protein kinase kinase kinase 19): Kd 980.0 nM
- PRKD3 (protein kinase D3): Kd 510.0 nM
- BMPR1B (bone morphogenetic protein receptor type 1B): Kd 230.0 nM
- PTK2 (protein tyrosine kinase 2): Kd 310.0 nM
- JAK2 (Janus kinase 2): Kd 290.0 nM
- CDK11A (cyclin dependent kinase 11A): Kd 420.0 nM
- DSTYK (dual serine/threonine and tyrosine protein kinase): Kd 450.0 nM
- TYRO3 (TYRO3 protein tyrosine kinase): Kd 800.0 nM
- EPHA1 (EPH receptor A1): Kd 140.0 nM
- ROS1 (ROS proto-oncogene 1, receptor tyrosine kinase): Kd 4.1 nM
- JAK3 (Janus kinase 3): Kd 200.0 nM
- PRKD1 (protein kinase D1): Kd 990.0 nM
- DDR1 (discoidin domain receptor tyrosine kinase 1): Kd 510.0 nM
- MAP3K12 (mitogen-activated protein kinase kinase kinase 12): Kd 170.0 nM
- IKBKE (inhibitor of nuclear factor kappa B kinase subunit epsilon): Kd 710.0 nM
- LTK (leukocyte receptor tyrosine kinase): Kd 12.0 nM
- EPHB1 (EPH receptor B1): Kd 120.0 nM
- DCLK1 (doublecortin like kinase 1): Kd 330.0 nM
- ANKK1 (ankyrin repeat and kinase domain containing 1): Kd 780.0 nM
- IRAK1 (interleukin 1 receptor associated kinase 1): Kd 49.0 nM
- TAOK2 (TAO kinase 2): Kd 900.0 nM
- MST1R (macrophage stimulating 1 receptor): Kd 25.0 nM
- MAPK7 (mitogen-activated protein kinase 7): Kd 510.0 nM
- RIPK2 (receptor interacting serine/threonine kinase 2): Kd 900.0 nM
- SLK (STE20 like kinase): Kd 18.0 nM
- AURKA (aurora kinase A): Kd 260.0 nM
- EPHA8 (EPH receptor A8): Kd 280.0 nM
- EPHA6 (EPH receptor A6): Kd 65.0 nM
- ABL1 (ABL proto-oncogene 1, non-receptor tyrosine kinase): Kd 87.0 nM; Kd 97.0 nM; Kd 590.0 nM; Kd 12.0 nM
- LYN (LYN proto-oncogene, Src family tyrosine kinase): Kd 940.0 nM
- CSF1R (colony stimulating factor 1 receptor): Kd 210.0 nM
- NTRK1 (neurotrophic receptor tyrosine kinase 1): Kd 95.0 nM
- EPHA3 (EPH receptor A3): Kd 700.0 nM
- AURKB (aurora kinase B): Kd 76.0 nM
- FGR (FGR proto-oncogene, Src family tyrosine kinase): Kd 670.0 nM
- SRC (SRC proto-oncogene, non-receptor tyrosine kinase): Kd 560.0 nM
- TGFBR1 (transforming growth factor beta receptor 1): Kd 1000.0 nM
- STK4 (serine/threonine kinase 4): Kd 580.0 nM
- INSRR (insulin receptor related receptor): Kd 600.0 nM
- RPS6KB1 (ribosomal protein S6 kinase B1): Kd 640.0 nM
- EPHA5 (EPH receptor A5): Kd 1000.0 nM
- TNK1 (tyrosine kinase non receptor 1): Kd 320.0 nM
- IGF1R (insulin like growth factor 1 receptor): Kd 780.0 nM
- PTK2B (protein tyrosine kinase 2 beta): Kd 190.0 nM
- MAP4K5 (mitogen-activated protein kinase kinase kinase kinase 5): Kd 79.0 nM
- MAP4K1 (mitogen-activated protein kinase kinase kinase kinase 1): Kd 39.0 nM
- ULK1 (unc-51 like autophagy activating kinase 1): Kd 1000.0 nM
- BMP2K (BMP2 inducible kinase): Kd 740.0 nM
- FER (FER tyrosine kinase): Kd 270.0 nM
- LCK (LCK proto-oncogene, Src family tyrosine kinase): Kd 30.0 nM
- ACVR1 (activin A receptor type 1): Kd 440.0 nM
- NTRK3 (neurotrophic receptor tyrosine kinase 3): Kd 82.0 nM
- YES1 (YES proto-oncogene 1, Src family tyrosine kinase): Kd 770.0 nM
- MAP3K3 (mitogen-activated protein kinase kinase kinase 3): Kd 110.0 nM
- STK35 (serine/threonine kinase 35): Kd 610.0 nM
- MAP3K2 (mitogen-activated protein kinase kinase kinase 2): Kd 72.0 nM
- PLK4 (polo like kinase 4): Kd 60.0 nM
- STK3 (serine/threonine kinase 3): Kd 990.0 nM
- EPHA7 (EPH receptor A7): Kd 470.0 nM
- NUAK2 (NUAK family kinase 2): Kd 120.0 nM
- ACVR1B (activin A receptor type 1B): Kd 860.0 nM
- BLK (BLK proto-oncogene, Src family tyrosine kinase): Kd 110.0 nM
- LIMK1 (LIM domain kinase 1): Kd 830.0 nM
- MUSK (muscle associated receptor tyrosine kinase): Kd 230.0 nM
- EPHA4 (EPH receptor A4): Kd 360.0 nM
- TESK1 (testis associated actin remodelling kinase 1): Kd 380.0 nM
- DCLK2 (doublecortin like kinase 2): Kd 370.0 nM
- JAK1 (Janus kinase 1): Kd 330.0 nM
- MAP4K2 (mitogen-activated protein kinase kinase kinase kinase 2): Kd 80.0 nM
- TNNI3K (TNNI3 interacting kinase): Kd 110.0 nM
- SIK2 (salt inducible kinase 2): Kd 200.0 nM
- EPHB4 (EPH receptor B4): Kd 570.0 nM
- TXK (TXK tyrosine kinase): Kd 850.0 nM
- AXL (AXL receptor tyrosine kinase): Kd 7.8 nM
- MET (MET proto-oncogene, receptor tyrosine kinase): Kd 0.55 nM; Kd 1.5 nM; Kd 2.1 nM
- LIMK2 (LIM domain kinase 2): Kd 690.0 nM
- TAOK3 (TAO kinase 3): Kd 490.0 nM
- STK10 (serine/threonine kinase 10): Kd 44.0 nM
- TBK1 (TANK binding kinase 1): Kd 690.0 nM

Compound: Crizotinib
